Organism: Homo sapiens
Source: miEAA, miRWalk GO mature

microRNAs (94):
- hsa-let-7a-5p
- hsa-let-7b-5p
- hsa-let-7c
- hsa-let-7c-5p
- hsa-let-7e-5p
- hsa-let-7f-5p
- hsa-let-7g-5p
- hsa-miR-1-3p
- hsa-miR-100-5p
- hsa-miR-106a-5p
- hsa-miR-1226-3p
- hsa-miR-124-3p
- hsa-miR-130b-3p
- hsa-miR-135a-5p
- hsa-miR-140-5p
- hsa-miR-141-3p
- hsa-miR-145-5p
- hsa-miR-146a-5p
- hsa-miR-148a-3p
- hsa-miR-148b-3p
- hsa-miR-149-5p
- hsa-miR-155-5p
- hsa-miR-16-5p
- hsa-miR-17-5p
- hsa-miR-181a-5p
- hsa-miR-181d-5p
- hsa-miR-18a-3p
- hsa-miR-18a-5p
- hsa-miR-193b-3p
- hsa-miR-195-5p
- hsa-miR-196a-5p
- hsa-miR-197-3p
- hsa-miR-19b-3p
- hsa-miR-200a-3p
- hsa-miR-20a-5p
- hsa-miR-21-5p
- hsa-miR-214-3p
- hsa-miR-22-3p
- hsa-miR-221-3p
- hsa-miR-24-3p
- hsa-miR-26a-5p
- hsa-miR-26b-5p
- hsa-miR-27a-3p
- hsa-miR-296-3p
- hsa-miR-29b-3p
- hsa-miR-30a-5p
- hsa-miR-30c-5p
- hsa-miR-30e-5p
- hsa-miR-320a-3p
- hsa-miR-320b
- hsa-miR-324-5p
- hsa-miR-328-3p
- hsa-miR-331-3p
- hsa-miR-335-5p
- hsa-miR-339-5p
- hsa-miR-340-5p
- hsa-miR-342-3p
- hsa-miR-34a-5p
- hsa-miR-34b-3p
- hsa-miR-34b-5p
- hsa-miR-34c-5p
- hsa-miR-365a-3p
- hsa-miR-373-3p
- hsa-miR-378a-3p
- hsa-miR-421
- hsa-miR-423-5p
- hsa-miR-425-3p
- hsa-miR-429
- hsa-miR-449a
- hsa-miR-449b-5p
- hsa-miR-449c-5p
- hsa-miR-451a
- hsa-miR-484
- hsa-miR-485-3p
- hsa-miR-532-3p
- hsa-miR-542-5p
- hsa-miR-548d-5p
- hsa-miR-590-3p
- hsa-miR-615-3p
- hsa-miR-629-5p
- hsa-miR-652-3p
- hsa-miR-7-5p
- hsa-miR-744-5p
- hsa-miR-760
- hsa-miR-765
- hsa-miR-766-3p
- hsa-miR-877-3p
- hsa-miR-9-5p
- hsa-miR-92a-3p
- hsa-miR-92b-3p
- hsa-miR-93-3p
- hsa-miR-96-5p
- hsa-miR-98-5p
- hsa-miR-99a-5p

microRNA set: GO0070491 repressing transcription factor binding
